Set: Metabolism
Species: Homo sapiens
Database: Harmonizome dataset dbGAP Gene-Trait Associations
Description: disease cluster belonging to disease group metabolic (Genetic Association Database)
Set type: trait
Association: gene-trait associations curated from genetic association studies
Measurement: genetic association by data aggregation from genome-wide association and other genetic association studies

Genes (83):
- UNC119B (unc-119 lipid binding chaperone B)
- ALMS1 (ALMS1 centrosome and basal body associated protein)
- AGXT2 (alanine--glyoxylate aminotransferase 2)
- FADS1 (fatty acid desaturase 1)
- UGT1A8 (UDP glucuronosyltransferase family 1 member A8)
- UGT1A7 (UDP glucuronosyltransferase family 1 member A7)
- UGT1A1 (UDP glucuronosyltransferase family 1 member A1)
- UGT1A3 (UDP glucuronosyltransferase family 1 member A3)
- UGT1A6 (UDP glucuronosyltransferase family 1 member A6)
- UGT1A10 (UDP glucuronosyltransferase family 1 member A10)
- UGT1A4 (UDP glucuronosyltransferase family 1 member A4)
- UGT1A9 (UDP glucuronosyltransferase family 1 member A9)
- UGT1A5 (UDP glucuronosyltransferase family 1 member A5)
- GPAA1 (glycosylphosphatidylinositol anchor attachment 1)
- PKD2L1 (polycystin 2 like 1, transient receptor potential cation channel)
- GCKR (glucokinase regulator)
- CFAP251 (cilia and flagella associated protein 251)
- ABO (ABO, alpha 1-3-N-acetylgalactosaminyltransferase and alpha 1-3-galactosyltransferase)
- TRIM4 (tripartite motif containing 4)
- GLS2 (glutaminase 2)
- SPRYD4 (SPRY domain containing 4)
- SLC2A9 (solute carrier family 2 member 9)
- CYP4A11 (cytochrome P450 family 4 subfamily A member 11)
- LACTB (lactamase beta)
- SLC22A1 (solute carrier family 22 member 1)
- DGCR5 (DiGeorge syndrome critical region gene 5)
- SLC1A4 (solute carrier family 1 member 4)
- SLCO1B1 (solute carrier organic anion transporter family member 1B1)
- HPS5 (HPS5 biogenesis of lysosomal organelles complex 2 subunit 2)
- FUT2 (fucosyltransferase 2 (H blood group))
- ACE (angiotensin I converting enzyme)
- SLC6A20 (solute carrier family 6 member 20)
- SLC7A6 (solute carrier family 7 member 6)
- KLKB1 (kallikrein B1)
- G6PC2 (glucose-6-phosphatase catalytic subunit 2)
- PDXDC1 (pyridoxal dependent decarboxylase domain containing 1)
- SLC22A4 (solute carrier family 22 member 4)
- REV3L (REV3 like, DNA directed polymerase zeta catalytic subunit)
- PPID (peptidylprolyl isomerase D)
- ELOVL2 (ELOVL fatty acid elongase 2)
- SLC16A9 (solute carrier family 16 member 9)
- PHF23 (PHD finger protein 23)
- PHGDH (phosphoglycerate dehydrogenase)
- IVD (isovaleryl-CoA dehydrogenase)
- DOCK7 (dedicator of cytokinesis 7)
- AKR1C3 (aldo-keto reductase family 1 member C3)
- HOGA1 (4-hydroxy-2-oxoglutarate aldolase 1)
- MTNR1B (melatonin receptor 1B)
- SORCS3 (sortilin related VPS10 domain containing receptor 3)
- TBC1D22A (TBC1 domain family member 22A)
- PEBP4 (phosphatidylethanolamine binding protein 4)
- POU1F1 (POU class 1 homeobox 1)
- CACNA1D (calcium voltage-gated channel subunit alpha1 D)
- ADAMTS16 (ADAM metallopeptidase with thrombospondin type 1 motif 16)
- TEK (TEK receptor tyrosine kinase)
- SCD5 (stearoyl-CoA desaturase 5)
- DPP10 (dipeptidyl peptidase like 10)
- CHMP2B (charged multivesicular body protein 2B)
- PTPRT (protein tyrosine phosphatase receptor type T)
- ITCH (itchy E3 ubiquitin protein ligase)
- PNPT1 (polyribonucleotide nucleotidyltransferase 1)
- BICC1 (BicC family RNA binding protein 1)
- ADAMTS6 (ADAM metallopeptidase with thrombospondin type 1 motif 6)
- ARID1B (AT-rich interaction domain 1B)
- PLA2G2F (phospholipase A2 group IIF)
- MYO18B (myosin XVIIIB)
- NTN4 (netrin 4)
- KSR2 (kinase suppressor of ras 2)
- GVINP1 (GTPase, very large interferon inducible pseudogene 1)
- TFEB (transcription factor EB)
- LAMB1 (laminin subunit beta 1)
- ATXN1 (ataxin 1)
- CMIP (c-Maf inducing protein)
- SLIT3 (slit guidance ligand 3)
- PLEKHG1 (pleckstrin homology and RhoGEF domain containing G1)
- DIP2A (DIP2 acetate--CoA ligase A)
- AGAP1 (ArfGAP with GTPase domain, ankyrin repeat and PH domain 1)
- RASGRF1 (Ras protein specific guanine nucleotide releasing factor 1)
- SH3PXD2A (SH3 and PX domains 2A)
- EIF2AK2 (eukaryotic translation initiation factor 2 alpha kinase 2)
- SFMBT2 (Scm like with four mbt domains 2)
- PRICKLE1 (prickle planar cell polarity protein 1)
- EGF (epidermal growth factor)
